renal hypomagnesemia 7, with or without dilated cardiomyopathy
Mus musculus, Alliance of Genome Resources disease annotations

A hypomagnesemia characterized by renal salt wasting resulting in hypomagnesemia with secondary effects such as hypokalemia or hypocalcemia that has material basis in heterozygous mutation in the RRAGD gene on chromosome 6q15.

Identifier: DOID:0060972
Synonyms: HOMG7; RRAGD-RELATED CONDITION
Parent terms: is a autosomal dominant disease; is a primary hypomagnesemia; is a renal tubular transport disease
Evidence codes: IEA electronic annotation

Associated genes (1):
- Rragd (Ras-related GTP binding D): implicated via orthology, IEA based on RRAGD (Hsa)
